microRNA set: CAAAGAG
Species: Mus musculus
Database: miEAA, miRBase Seed family mature

microRNAs (1):
mmu-miR-6416-3p
